GLUD2
Homo sapiens, Harmonizome dataset Pathway Commons Protein-Protein Interactions

glutamate dehydrogenase 2. The protein encoded by this gene is localized to the mitochondrion and acts as a homohexamer to recycle glutamate during neurotransmission. The encoded enzyme catalyzes the reversible oxidative deamination of glutamate to alpha-ketoglutarate. This gene is intronless.[provided by RefSeq, Jan 2010] (NCBI Entrez Gene Database, 2747)

Link: http://www.ncbi.nlm.nih.gov/gene/2747
Set type: interacting protein
Association: protein-protein associations from low-throughput or high-throughput protein-protein interaction data
Measurement: association by data aggregation

Genes (169):
ACADVL, ACTN1, AHCY, AHNAK, AHSG, ALDH6A1, ALDOA, ANXA1, ANXA3, ANXA5, APMAP, ARF1, ARF4, ATF2, ATP1A1, ATP2A2, ATP2A3, ATP5F1B, ATP5PO, BASP1, BCAP31, BSG, CALM1, CALR, CALU,
CANX, CAP1, CARS2, CCT2, CCT3, CCT4, CCT5, CD44, CFL1, CLIC1, CLPB, COLGALT1, CS, CTNNB1, CTNND1, CTTN, CYC1, CYCS, DDOST, DDX39B, DDX5, DES, DLD, EEF1A1, EEF1D,
EEF2, EIF5A, ENO1, ERO1A, ERP29, ETF1, FH, FSCN1, FUBP1, GANAB, GAPDH, GLS, GNB2, GRPEL1, GSTP1, HADHA, HADHB, HBA2, HK1, HNRNPH1, HSP90AA1, HSP90AB1, HSP90B1, HSPB1, HSPD1,
HSPE1, HSPH1, IMMT, ITGA2, ITGB1, ITGB4, KIFC1, KRT18, KRT7, KRT8, LDHA, LDHB, MARCKS, MDH2, MYC, MYDGF, MYL6, NACA, NME2P1, NT5DC2, OAT, P4HB, PCBP1, PCNA, PDIA3,
PDIA4, PDIA5, PFN1, PGAM1, PGK1, PHB1, PHB2, PKM, PKP2, PPIA, PPIB, PPIF, PRDX3, PRDX5, PRORP, PSMD2, PTPN1, RAB11A, RAB14, RAB2A, RAB2B, RAB7A, RARS2, RHOC, RNF2,
RPN1, RTCB, RTN4, S100A10, S100A11, S100A2, SARS2, SERPINH1, SFN, SFXN1, SHMT2, SLC25A12, SLC25A13, SLC2A1, SLC3A2, SQOR, STIP1, TACSTD2, TAGLN2, TCP1, TFRC, TIMM9, TMED10, TMX1, TOM1L1,
TPI1, TPM1, TPM3, TPM4, TRMT10C, TUBB, TUFM, TXNDC5, UBC, UQCRC1, UQCRC2, VAPA, VDAC1, VDAC2, VDAC3, VIM, YWHAB, YWHAG, YWHAZ
